Experiment (factor, cell type, genome): RELA GM15510 HG19
Species: Homo sapiens
Database: ChEA3, ENCODE ChIP-seq library
Content: genes bound by the factor in one ENCODE ChIP-seq experiment

Putative targets (1840):
AARS1, AARS2, AASDH, AATF, ABCA17P, ABCB6, ABCC4, ABCF2, ABHD12, ABITRAM, ABT1, ACAD10, ACAD9, ACADSB, ACER3, ACOT7, ACOT8, ACOX1, ACP2, ACSF3, ACTR3, ACYP1, ADAM10, ADAM22, ADAT3,
ADCK5, ADH5, ADK, ADO, ADSL, AEN, AFF4, AFG1L, AFTPH, AGO3, AHCYL1, AIMP2, AIP, AK9, AKAP9, ALAS1, ALCAM, ALDH4A1, ALDH9A1, ALG1, ALG5, ALKBH2, ALKBH4, AMACR, AMD1,
AMPD2, AMZ2, AMZ2P1, ANAPC1, ANAPC10, ANAPC16, ANGPTL6, ANKRD10, ANKRD12, ANKRD13C, ANKRD13C-DT, ANKRD26, ANKRD31, ANKRD34A, ANKRD39, ANKZF1, ANP32B, AP2A2, AP3B1, AP5M1, APBA3, APBB3, APC, APEH, API5,
APLF, APPL2, APRT, AQR, AREL1, ARF1, ARF6, ARFGEF1, ARFIP1, ARFIP2, ARFRP1, ARHGAP10, ARHGAP24, ARHGAP30, ARHGAP45, ARHGAP5, ARL1, ARL15, ARL16, ARL8B, ARNT, ARPP19, ARRDC3, ARSK, ARV1,
ASB3, ASCC3, ASH2L, ASPH, ASXL2, ATAD1, ATF7, ATF7IP2, ATG14, ATG16L1, ATG4B, ATG4D, ATL2, ATOX1, ATP10D, ATP13A1, ATP1B3, ATP2C1, ATP5F1B, ATP5IF1, ATP5MF, ATP5MF-PTCD1, ATP5MK, ATP5PF, ATP5PO,
ATP6V0C, ATP6V1A, ATP6V1F, ATP6V1G1, ATP6V1H, ATPAF1, ATPAF2, ATR, ATRIP, ATXN7L2, AURKAIP1, B3GNT2, B4GALT1, B9D1, B9D2, BAG1, BAG4, BAG5, BAX, BAZ2A, BBS10, BBS2, BCAS2, BCAT2, BCCIP,
BCKDHB, BCS1L, BFAR, BIRC6, BLM, BLOC1S2, BOLA3-DT, BOP1, BORA, BORCS8, BORCS8-MEF2B, BPGM, BPHL, BRAT1, BRCA1, BRF2, BSCL2, BST2, BTF3, BUD13, BUD31, BYSL, C1D, C1GALT1, C1GALT1C1,
C1RL-AS1, CAB39, CABIN1, CAHM, CALR3, CALU, CAND1, CARD8, CARS2, CASC2, CASC3, CASD1, CAST, CBLL1, CBX1, CC2D1B, CCAR1, CCDC107, CCDC15, CCDC159, CCDC163, CCDC167, CCDC191, CCDC25, CCDC28A,
CCDC43, CCDC47, CCDC51, CCDC57, CCDC7, CCDC85B, CCDC88B, CCDC97, CCL3, CCM2, CCNJ, CCNT1, CCT3, CCT5, CCT6A, CCT6A2P, CCT8, CD2AP, CD46, CD79B, CDAN1, CDC37L1, CDC50A, CDC5L, CDC73,
CDCA4, CDCA5, CDCA8, CDK10, CDK5RAP1, CDK5RAP3, CDK7, CDKAL1, CDKN1B, CDKN2AIP, CDNF, CDS2, CEBPZ, CELF1, CENPC, CENPL, CENPO, CENPQ, CEP120, CEP20, CEP55, CEP76, CERS6, CETN3, CHCHD1,
CHCHD3, CHCHD5, CHD2, CHMP1B, CHTF8, CIAO1, CIAPIN1, CILK1, CIP2A, CIRBP, CKAP2, CLCN6, CLEC16A, CLEC17A, CLEC2D, CLK2, CLNS1A, CLPP, CNDP2, CNOT1, CNPY4, COA4, COA5, COIL, COMMD1,
COMMD2, COMMD6, COMMD9, COPB2, COPE, COPS5, COPS6, COPS9, COPZ1, COQ10B, COQ9, COX11, COX4I1, COXFA4, CPAP, CPSF1, CPSF6, CPSF7, CREB3, CREB3L2, CREBL2, CRK, CRLS1, CS, CSF1,
CSNK1G3, CSRNP2, CSTF2T, CTBS, CTH, CTNNB1, CTNS, CTU1, CUL3, CUTA, CWC15, CWC25, CXCR3, CXCR5, CYB561D1, CYB561D2, CYB5R5, CYLD, CYP4V2, CYP51A1, CYTH2, DAD1, DARS2, DBI, DBT,
DCAF10, DCAF16, DCAF5, DCP1A, DCP2, DCTN5, DCUN1D5, DDIT4, DDX19A, DDX20, DDX21, DDX39A, DDX46, DDX51, DDX54, DDX59, DDX6, DEDD2, DENND1C, DESI1, DESI2, DGKH, DHDDS, DHODH, DHTKD1,
DHX35, DHX38, DIAPH1, DIAPH3, DICER1-AS1, DIS3L2, DLGAP5, DLST, DMAC2, DNA2, DNAAF5, DNAJA2, DNAJA3, DNAJC11, DNAJC13, DNAJC16, DNAJC27, DNAJC27-AS1, DNAJC30, DNAJC9, DNAL1, DOLK, DPAGT1, DPH1, DPH3,
DPP3, DPY19L3, DPY19L4, DPY30, DR1, DRAM2, DRAP1, DRG1, DRG2, DROSHA, DSTYK, DTYMK, DUS2, DUSP22, DXO, DYNC1LI1, DYNC1LI2, DYNC2I1, DYNC2I2, DYNLT1, E4F1, EAF2, EARS2, EBI3, ECH1,
ECI1, EDC4, EDEM3, EDN1, EEF1AKMT2, EEFSEC, EFCAB14, EFCAB7, EFHC1, EFL1, EFTUD2, EHD4, EID1, EIF1AX, EIF2AK2, EIF2B1, EIF2B3, EIF3D, EIF3E, EIF3G, EIF3J, EIF3L, EIF4G2, EIF6, ELAC1,
ELAC2, ELF3, ELOC, ELOVL1, ELP1, ELP3, EMC1, EMC6, EMC8, EME2, EMG1, ENDOD1, ENO1-AS1, ENTPD3-AS1, ENY2, EP400P1, EPB41L5, EPM2AIP1, EPN1, ERAP1, ERCC3, ERCC4, ERCC8, ERICH6, ERLEC1,
ERLIN1, ERLIN2, ERMAP, ERP44, ERV3-1, ESCO2, ESPL1, ETFB, EWSR1, EXD2, EXD3, EXOC2, EXOC5, EXOSC1, EXOSC2, EXOSC3, EXOSC6, EXOSC7, EXOSC8, EXOSC9, EXT1, EYA3, EZR, FADS2, FAHD1,
FAHD2A, FAM110A, FAM120B, FAM13B, FAM32A, FANCG, FARP2, FARSA, FASTK, FASTKD3, FASTKD4, FASTKD5, FAU, FBN1, FBXL5, FBXL6, FBXL9P, FBXO21, FBXO38, FBXO46, FBXW5, FBXW8, FBXW9, FCF1, FCHSD2,
FEM1B, FEM1C, FEN1, FGFR1OP2, FIG4, FIZ1, FKBP15, FKBP1A, FKBP1A-SDCBP2, FKBP2, FKBP3, FKBPL, FKTN, FNBP1, FNBP4, FNIP1, FOSL2, FOXN2, FOXRED1, FSCN1, FYRD1, G2E3, G3BP1, GABPB1-IT1, GADD45A,
GADD45GIP1, GALE, GATC, GBA1, GBA2, GBF1, GCC1, GCC2, GCDH, GCN1, GDAP2, GDI2, GEM, GEMIN5, GFM1, GFPT1, GFUS, GGA2, GGCX, GGNBP2, GHRL, GIGYF2, GINS1, GINS4, GLB1L,
GLCCI1, GLRX3, GLT8D1, GMDS, GMPPA, GMPPB, GNA13, GNAI2, GNB1, GNB2, GNL3, GNL3L, GNPTG, GNRHR2, GOLGA4, GOLT1B, GON4L, GOPC, GORAB, GOSR2, GOT2, GPAA1, GPATCH2, GPATCH3, GPBP1,
GPER1, GPN3, GPR108, GPR63, GPS2, GPX4, GRHPR, GRIPAP1, GRK6, GRPEL1, GRWD1, GSTM4, GSTO2, GSTP1, GTF2B, GTF2E1, GTF2H1, GTF3A, GTF3C5, GTF3C6, GTPBP10, GTPBP4, GUF1, H2AC11, H2AC25,
H2AC7, H2AX, H2AZ2, H2BC17, H2BC8, H3C4, H3C8, H6PD, HAGH, HARS1, HARS2, HASPIN, HAX1, HBS1L, HCFC1R1, HDAC1, HDLBP, HELB, HELLS, HERC5, HEXA, HGS, HIF1AN, HILPDA, HJURP,
HLA-DQA1, HLA-DRB5, HMGCR, HMGXB3, HMGXB4, HMMR, HMOX2, HMSD, HNRNPA1L2, HNRNPA3, HNRNPC, HNRNPH1, HNRNPH2, HNRNPM, HS1BP3, HSCB, HSD17B4, HSF1, HSP90AA1, HSP90AB1, HSPA9, HSPE1, HSPE1-MOB4, HTT, HTT-AS,
HYCC1, HYOU1, IBA57, IBTK, ICAM1, ICAM3, IDE, IDH3A, IDI1, IER2, IER3, IFI30, IFNAR1, IFT140, IFT38, IFT56, IGFLR1, IGHMBP2, IK, IKBKB, IL15, IL23A, IL2RB, INAFM1, ING3,
INTS1, INTS12, INTS13, INTS3, INTS5, INTS9, IPO11, IPO4, IRAG1-AS1, IRAG2, IRAK1BP1, IRAK4, IRF3, ISG15, ITGAL, ITGB1BP1, ITGB3BP, IWS1, JAK3, JMJD4, JMJD8, JPT1, JRKL, JTB, KAT6B,
KAT7, KAT8, KATNA1, KBTBD7, KCNA2, KCTD5, KDELR2, KDM2A, KDM4A, KDM4C, KDM4D, KDM5C, KHDC4, KIAA0232, KIAA0319L, KIAA1143, KIDINS220, KIF11, KIF15, KIF21A, KIF2C, KLC4, KLHDC3, KLHL12, KLHL18,
KLHL42, KNL1, KPNA5, KPTN, KRR1, KRTCAP2, KSR1, KXD1, KYAT1, L3MBTL4, LAGE3, LAMP1, LAMTOR2, LAP3, LARP4, LARS1, LATS1, LDHA, LDLR, LEMD2, LEMD3, LENG1, LETM1, LETMD1, LIAS,
LIG1, LIG4, LILRB1, LIMK2, LINC00265, LINC01530, LIPT1, LLPH, LMAN1, LMAN2L, LMBRD2, LMO4, LMTK2, LONP2, LRBA, LRG1, LRPAP1, LRRC20, LRRC27, LRRC40, LRRC41, LRRC47, LRRC61, LRRC8A, LRSAM1,
LSM4, LSM7, LSP1, LTV1, LUC7L3, LUZP1, LYAR, LYRM2, LYSMD1, M6PR, MAD2L1BP, MAK16, MAN1B1, MAP1LC3B, MAP1S, MAP2K4, MAP2K5, MAP2K7, MAP3K7, MAPK14, MARCHF3, MARCKSL1, MASTL, MAT2A, MATCAP2,
MBD4, MBD5, MBIP, MBTPS1, MBTPS2, MCCC2, MCFD2, MCL1, MCM2, MCM3, MCOLN1, MCRS1, MCUB, MDH2, MEAK7, MED1, MED11, MED18, MED20, MED21, MED22, MED23, MED28, MED4, MED8,
METTL18, METTL21A, METTL23, METTL2A, METTL2B, METTL3, MGAT4B, MID1IP1, MINDY2, MIOS, MIR1539, MIR1908, MIR2110, MIR3175, MIR3613, MIR3615, MIR3928, MIR4434, MIR4453, MIR4453HG, MIR4674, MIR4710, MIR4754, MIR611, MKNK2,
MKRN1, MKRN2, MLF2, MLKL, MMAB, MMS22L, MMUT, MNAT1, MNX1-AS1, MOB3A, MRPL1, MRPL16, MRPL19, MRPL20, MRPL21, MRPL24, MRPL30, MRPL37, MRPL38, MRPL39, MRPL43, MRPL44, MRPL45, MRPL49, MRPL55,
MRPL9, MRPS12, MRPS14, MRPS16, MRPS27, MRPS33, MRPS34, MRPS7, MRPS9, MRTO4, MSL2, MSRB1, MTERF1, MTF2, MTG2, MTHFD2L, MTHFR, MTHFSD, MTMR10, MTMR14, MTRF1L, MTRR, MVD, MVK, MX2,
MYL12B, MYLIP, MYLK-AS1, MZB1, MZT1, MZT2B, NAA20, NAA38, NAE1, NAGK, NANP, NAPA, NARF, NARS1, NCBP1, NCK1, NCKIPSD, NCSTN, NDOR1, NDUFA1, NDUFA12, NDUFA13, NDUFA2, NDUFA3, NDUFA5,
NDUFA6, NDUFAB1, NDUFAF1, NDUFAF2, NDUFAF4, NDUFB1, NDUFB10, NDUFB5, NDUFV1, NDUFV3, NEIL2, NELFB, NELFCD, NEMP1, NEU1, NEU3, NEURL2, NFE2L1, NFE2L2, NFKB1, NFYA, NGRN, NHERF1, NHLRC2, NHLRC3,
NHLRC4, NIBAN3, NIF3L1, NISCH, NLE1, NMD3, NME1, NME1-NME2, NMT1, NOA1, NOC2L, NOC4L, NOCT, NOL11, NOL8, NOL9, NOM1, NOP14, NOP2, NOP53, NOP56, NOP58, NOSIP, NOTCH2NLA, NPHP4,
NPM3, NPRL3, NSL1, NSMAF, NSMCE1, NSMCE2, NSMCE3, NSRP1, NSUN3, NT5C3A, NUDT16L1, NUDT18, NUDT5, NUDT9, NUF2, NUFIP2, NUP107, NUP133, NUP153, NUP188, NUP210, NUP214, NUP35, NUP43, NUP98,
NXT1, OAS3, OAZ1, OFD1, OGFOD1, OIP5-AS1, OLA1, OMA1, OPN3, OPTN, ORC3, ORC5, ORMDL1, ORMDL2, OVCA2, OXNAD1, P2RY8, PA2G4, PAAF1, PABPC4, PAFAH1B3, PAFAH2, PAK4, PALB2, PAN2,
PANK4, PARN, PARP3, PBRM1, PCBD2, PCBP1-AS1, PCF11, PCGF1, PCIF1, PCM1, PCMT1, PCNP, PDCD5, PDCD6, PDCL3, PDE4A, PDF, PDK1, PDLIM1, PDLIM7, PDP2, PDS5A, PDS5B, PDSS2, PDXK,
PEPD, PEX10, PEX11B, PGAP2, PGBD4, PGGT1B, PGK1, PHKG2, PHRF1, PHYH, PI4KA, PIAS2, PIGC, PIGG, PIGN, PIGP, PIGX, PIGY, PILRB, PIM2, PIP4K2C, PIP5K1A, PITPNB, PJA2, PKMYT1,
PLAGL2, PLEK, PLEKHF2, PLEKHM3, PLK1, PMM2, PMS2, PMS2P3, PMVK, PNKD, PNN, PNO1, PNPT1, POFUT2, POLB, POLD4, POLDIP2, POLDIP3, POLR1C, POLR1E, POLR1H, POLR2C, POLR2D, POLR2J4, POLR2L,
POLR3GL, POLR3K, POLRMT, POM121, POMP, POP1, POP4, POU2AF1, PPA1, PPIE, PPIF, PPIL1, PPP1CB, PPP1CC, PPP1R2, PPP1R37, PPP1R8, PPP2CA, PPP2R2A, PPWD1, PRDM15, PRDX3, PREB, PRELID1, PRELID3A,
PRKAB1, PRKAB2, PRKAG1, PRKCSH, PRKRIP1, PRKX, PRORSD1P, PRPF18, PRPF3, PRPF31, PRPF39, PRPSAP1, PRPSAP2, PRR13, PSAP, PSIP1, PSMA3-AS1, PSMA6, PSMA7, PSMB6, PSMC3, PSMD1, PSMD2, PSMD4, PSMD5,
PSMD6, PSMD7, PSMD9, PSME2, PSME3, PSME3IP1, PSMG1, PTBP1, PTBP3, PTDSS2, PTGES3, PTK2B, PTPN23, PUS1, PUS7L, PWP2, PWWP2A, PYGB, PYGO2, QRICH1, QTRT1, R3HCC1, RAB11A, RAB14, RAB1A,
RAB27A, RAB28, RAB40C, RAB5C, RAB8A, RABGAP1, RABGGTA, RAC1, RAC2, RAD18, RAD21-AS1, RAD23A, RAD51AP1, RAD51D, RAD52, RAD9A, RAF1, RALBP1, RALY, RANBP2, RANBP3, RAP2C, RARS2, RASA1, RASSF1,
RBBP5, RBL1, RBM14, RBM14-RBM4, RBM34, RBM4, RBM48, RCHY1, RCL1, RECQL, RECQL5, REL-DT, RELT, REPS1, RFC1, RFX5, RGS1, RGS16, RHBDD2, RHBDD3, RHBDF2, RHEBL1, RHOA, RHOT2, RIC1,
RIC8B, RICTOR, RINT1, RIOK1, RLF, RMND5B, RNF113A, RNF121, RNF122, RNF135, RNF139, RNF141, RNF149, RNF185, RNF207, RNF216P1, RNF8, RNGTT, RNLS, RNU11, RNU4ATAC, RPAIN, RPE, RPF2, RPIA,
RPL10, RPL12, RPL13, RPL14, RPL18A, RPL19, RPL21, RPL21P28, RPL22L1, RPL23A, RPL26L1, RPL27, RPL34, RPL35, RPL35A, RPL39, RPL4, RPL7L1, RPLP0, RPLP1, RPP40, RPRD1A, RPRD2, RPS15, RPS19,
RPS2, RPS20, RPS26, RPS7, RPS8, RPS9, RPTOR, RRM1, RRP15, RRP36, RRS1, RSAD1, RSBN1, RSU1, RTCA, RTN4, RUBCN, RUNX3, RWDD2B, RWDD3, S100A13, S1PR1, SAAL1, SACK1D, SACK1G,
SAE1, SAFB, SAFB2, SAP18, SAP30BP, SAP30L-AS1, SAR1B, SARAF, SASS6, SAT1, SAYSD1, SBDS, SBNO2, SC5D, SCAMP4, SCARNA2, SCD, SCFD1, SCNM1, SCO1, SDAD1, SDCBP, SDHC, SEC11C, SEC16A,
SEC22A, SEC23IP, SEC24C, SEC31A, SEC61A1, SEC61G, SECISBP2, SELENOW, SEMA7A, SEPTIN7P2, SERINC1, SERINC3, SETD4, SETDB2, SETX, SF1, SF3B1, SF3B3, SFXN4, SGO1, SGPL1, SGTA, SH3GL1, SHARPIN, SIL1,
SIPA1L3, SIRT2, SIX5, SKA1, SKIC3, SLAMF7, SLC10A3, SLC10A7, SLC11A2, SLC15A4, SLC17A9, SLC1A5, SLC25A16, SLC25A33, SLC25A46, SLC25A51, SLC25A53, SLC25A6, SLC30A6, SLC30A9, SLC33A1, SLC35A1, SLC35B2, SLC35B3, SLC35E1,
SLC35E2B, SLC35F5, SLC35G1, SLC39A11, SLC39A8, SLC50A1, SLC52A2, SLC60A2, SLC7A6, SLTM, SMARCA2, SMARCE1, SMC3, SMC5, SMC6, SMCHD1, SMG8, SMPD1, SNAPC3, SND1, SNHG1, SNHG11, SNHG8, SNIP1, SNORA57,
SNORD49B, SNRNP27, SNRNP40, SNRNP48, SNRPA, SNRPB2, SNU13, SNX14, SNX20, SNX29, SNX3, SNX8, SOCS1, SOCS4, SOD1, SORL1, SPATA2, SPG21, SPHK2, SPIDR, SPOPL, SPPL2B, SPTLC1, SQLE, SQOR,
SREBF2, SREK1IP1, SRF, SRGN, SRP68, SRP72, SRP9, SRPK1, SRPRA, SRRM1, SRSF1, SRSF10, SRSF11, SRSF6, SS18L2, SSBP1, SSBP2, SSR1, SSU72, STAG3L4, STAM, STARD3NL, STAT3, STAT6, STAU1,
STK11IP, STK4, STOML1, STRADA, STRIP1, STRIP2, STT3B, STX18-AS1, STX4, STXBP2, STXBP4, STYXL1, SUFU, SUGT1, SUMO3, SUPT3H, SUPT5H, SURF4, SYAP1, SYS1, SYS1-DBNDD2, SZT2, TAB1, TADA1, TAF1D,
TAF2, TAF4B, TAF6L, TAF7, TAGLN2, TAPBPL, TATDN1, TATDN3, TAX1BP3, TBC1D12, TBC1D14, TBC1D7, TBCE, TBK1, TBL2, TCEANC2, TCTA, TDG, TEFM, TELO2, TENT2, TENT5C, TERF2, TEX22, TEX9,
TFDP1, TGDS, TGFB1, TGIF2, TGOLN2, TGS1, THADA, THAP6, THAP7, THAP9, THSD1P1, THUMPD1, THUMPD3, TIA1, TIAL1, TICAM1, TIMM10B, TIMM17A, TIMM44, TIMM9, TIMMDC1, TINF2, TIPARP, TJAP1, TK1,
TLE3, TLN1, TLNRD1, TM9SF1, TM9SF2, TMED2, TMED9, TMEM101, TMEM128, TMEM131, TMEM134, TMEM138, TMEM143, TMEM147, TMEM167A, TMEM168, TMEM170A, TMEM18, TMEM183A, TMEM183BP, TMEM203, TMEM214, TMEM219, TMEM39B, TMEM41B,
TMEM50B, TMEM62, TMEM94, TMEM97, TMEM9B, TMX3, TNFAIP3, TNFRSF13B, TNFRSF14, TNFRSF1B, TNFSF9, TOGARAM1, TOMM20, TOMM22, TOMM5, TONSL, TOP3A, TP53, TP53RK, TP53TG1, TPD52L2, TRAF3, TRAF3IP2-AS1, TRAPPC12, TRAPPC2,
TRAPPC2L, TRAPPC4, TRAPPC8, TRIAP1, TRIM24, TRIM56, TRIM68, TRIP4, TRMT6, TROAP, TRPC4AP, TRPV2, TRUB1, TSC22D4, TSEN15, TSFM, TSN, TSNAX, TSNAX-DISC1, TSPAN31, TST, TTC14, TTC27, TTC28-AS1, TTC32,
TTC33, TTI1, TTPAL, TUBA1C, TUBA4A, TUBGCP3, TUBGCP5, TXLNA, TXN2, TXNDC11, TXNL1, TXNL4A, TYK2, U2AF1, U2AF1L4, UBA1, UBA52, UBA6, UBA6-DT, UBAC2-AS1, UBALD1, UBAP2, UBB, UBE2A, UBE2B,
UBE2C, UBE2D2, UBE2D4, UBE2G1, UBE2I, UBE2J1, UBE2N, UBE2V2, UBE3B, UBE3D, UBE4A, UBE4B, UBLCP1, UBOX5, UBR2, UBR4, UBXN1, UBXN4, UBXN7, UBXN8, UCHL3, UCHL5, UCKL1, UFSP1, UGDH,
UGGT1, UHRF2, UIMC1, ULK4, UMPS, UNC93B1, UPF1, UQCRC1, URM1, USF1, USO1, USP19, USP21, USP28, USP39, USP45, USP8, USPL1, UTP25, UTP3, UTP4, UVSSA, UXS1, VAC14, VAPA,
VAV2, VCAM1, VCPKMT, VMA12, VMA22, VPS11, VPS13B, VPS25, VPS28, VPS37C, VTA1, VTI1A, WASF2, WASHC4, WASHC5, WBP11, WDHD1, WDPCP, WDR24, WDR33, WDR43, WDR48, WDR53, WDR54, WDR55,
WDR5B, WDR6, WDR70, WDR82, WDTC1, WWP1, XIST, XPO5, XRCC2, XRCC4, XRCC5, YAE1, YAF2, YARS1, YIPF2, YJU2, YJU2B, YKT6, YLPM1, YTHDC1, YTHDC2, YTHDF3, YWHAE, YWHAG, YWHAQ,
ZBBX, ZBED11, ZBED8L, ZBP1, ZBTB26, ZBTB3, ZBTB35, ZBTB4, ZBTB49, ZBTB5, ZC3H10, ZC3H12D, ZC3H15, ZC3HAV1, ZCCHC9, ZDHHC16, ZDHHC24, ZFAND1, ZFAND2A, ZFAT, ZFHX2, ZFP3, ZFP36L2, ZFP41, ZFYVE26,
ZFYVE27, ZMAT3, ZMPSTE24, ZNF121, ZNF132, ZNF133, ZNF155, ZNF160, ZNF17, ZNF18, ZNF180, ZNF221, ZNF25, ZNF251, ZNF254, ZNF264, ZNF266, ZNF271P, ZNF276, ZNF296, ZNF3, ZNF317, ZNF324, ZNF335, ZNF337,
ZNF33B, ZNF343, ZNF35, ZNF408, ZNF417, ZNF438, ZNF44, ZNF460, ZNF461, ZNF48, ZNF490, ZNF496, ZNF506, ZNF512, ZNF527, ZNF530, ZNF543, ZNF557, ZNF564, ZNF568, ZNF571, ZNF573, ZNF575, ZNF576, ZNF580,
ZNF582, ZNF583, ZNF589, ZNF614, ZNF620, ZNF621, ZNF622, ZNF653, ZNF655, ZNF669, ZNF671, ZNF689, ZNF696, ZNF700, ZNF740, ZNF749, ZNF76, ZNF767P, ZNF770, ZNF771, ZNF787, ZNF789, ZNF791, ZNF805, ZNF829,
ZNF837, ZNF846, ZNF91, ZNHIT3, ZNHIT6, ZRANB3, ZRSR2, ZSCAN12, ZSCAN16, ZSCAN20, ZSCAN23, ZSCAN30, ZSCAN32, ZSCAN9, ZSWIM6
